cytoplasmic translational elongation
Arabidopsis thaliana, Gene Ontology annotations

The successive addition of amino acid residues to a nascent polypeptide chain during protein biosynthesis in the cytoplasm.

Identifier: GO:0002182
Parent terms: is a translational elongation; part of cytoplasmic translation
Child terms with annotated genes: rescue of stalled cytosolic ribosome (13)
Aspect: biological process
Evidence codes: IEA electronic annotation

Genes annotated directly: involved in, IEA (5):
- AT3G28500 (60S acidic ribosomal protein family)
- AT5G40040 (60S acidic ribosomal protein family)
- AT2G27720 (60S acidic ribosomal protein family)
- AT2G27710 (60S acidic ribosomal protein family)
- AT3G44590 (60S acidic ribosomal protein family)

Further genes annotated to more specific terms (13):
AT2G35360 AT2G47090 AT3G47610 AT3G58390 AT3G60300 AT3G62240 AT5G06830 AT5G58410 ATARCA emb1441 PEL1 RACK1B_AT RACK1C_AT
